autosomal dominant cerebellar ataxia
Drosophila melanogaster, Alliance of Genome Resources disease annotations

A cerebellar ataxia that has material basis in autosomal dominant inheritance.

Identifier: DOID:1441
Parent terms: is a autosomal dominant disease; is a cerebellar ataxia
Child terms with annotated genes: spinocerebellar ataxia 5 (1); spinocerebellar ataxia 1 (1); spinocerebellar ataxia 2 (1); spinocerebellar ataxia 6 (1); spinocerebellar ataxia 4 (1); spinocerebellar ataxia 7 (1); spinocerebellar ataxia 10 (1); spinocerebellar ataxia 11 (1); spinocerebellar ataxia 12 (1); spinocerebellar ataxia 13 (1); spinocerebellar ataxia 14 (2); spinocerebellar ataxia 15 (1); spinocerebellar ataxia 17 (1); spinocerebellar ataxia 19/22 (1); spinocerebellar ataxia 25 (1); spinocerebellar ataxia 26 (1); spinocerebellar ataxia 28 (1); spinocerebellar ataxia 29 (1); spinocerebellar ataxia 31 (2); spinocerebellar ataxia 34 (2); spinocerebellar ataxia 35 (1); spinocerebellar ataxia 36 (1); spinocerebellar ataxia 37 (1); spinocerebellar ataxia 40 (1); hypomyelinating leukoencephalopathy (2); nonprogressive cerebellar ataxia with mental retardation (1); dentatorubral-pallidoluysian atrophy (1); spinocerebellar ataxia 45 (1); spinocerebellar ataxia 46 (1); cerebellar ataxia type 42 (1); cerebellar ataxia type 47 (1); cerebellar ataxia type 43 (3); cerebellar ataxia type 48 (1); Machado-Joseph disease (5)
Evidence codes: IEA electronic annotation

Associated genes (11):
- Rab3 (Rab3): implicated via orthology, IEA based on RAB3A (Hsa)
- Shaw (Shaker cognate w): implicated via orthology, IEA based on KCNC3 (Hsa)
- mt:ATPase6 (mitochondrial ATPase subunit 6): implicated via orthology, IEA based on ATP6 (Sce)
- Atx2 (Ataxin-2): implicated via orthology, IEA based on atx-2 (Cel)
- b6 (b6): implicated via orthology, IEA based on NPTX1 (Hsa)
- Tbp (TATA binding protein): implicated via orthology, IEA based on TBP (Hsa)
- Atx-1 (Ataxin 1): implicated, CEA (P{UAS-Atx-1.T}unspecified) PMID:18344983 | implicated via orthology, IEA based on ATXN1 (Hsa)
- Top1 (Topoisomerase 1): implicated via orthology, IEA based on TOP1MT (Hsa)
- Ca-alpha1T (Ca[2+]-channel protein alpha[[1]] subunit T): implicated via orthology, IEA based on CACNA1G (Hsa)
- tws (twins): implicated, CEA (P{UAS-tws.B}unspecified) PMID:21471219 | implicated via orthology, IEA based on PPP2R2B (Hsa)
- Itpr (Inositol 1,4,5,-trisphosphate receptor): implicated, CEC (Itpr<wc361>|Itpr<ug3>) PMID:31557446; CEC (Itpr<wc703>|Itpr<ug3>) PMID:31557446

Further genes annotated to more specific terms (36):
- Afg3l2 (AFG3 like matrix AAA peptidase subunit 2)
- Asator (asator)
- Atg6 (Autophagy-related 6)
- Atxn7 (Ataxin 7)
- beta-Spec (beta Spectrin)
- cac (cacophony)
- Camta (Calmodulin-binding transcription activator)
- CG4975 (uncharacterized protein)
- cocoon (cocoon)
- Dab (Disabled)
- eEF2 (eukaryotic translation elongation factor 2)
- Elo68alpha (Elongase 68alpha)
- Elo68beta (Elongase 68beta)
- Gfat1 (Glutamine:fructose-6-phosphate aminotransferase 1)
- Gfat2 (Glutamine:fructose-6-phosphate aminotransferase 2)
- Girdin (girdin)
- Gug (Grunge)
- inaC (inactivation no afterpotential C)
- kug (kugelei)
- LysRS (Lysyl-tRNA synthetase)
- Nep1 (Neprilysin 1)
- Nep2 (Neprilysin 2)
- Nep4 (Neprilysin 4)
- Nop56 (Nop56)
- Pkc53E (Protein C kinase 53E)
- Pld3 (Phospholipase D family member 3)
- ple (pale)
- PNPase (Polynucleotide phosphorylase)
- pum (pumilio)
- Shal (Shaker cognate l)
- STUB1 (STIP1 homology and U-box containing protein 1)
- TBPH (TAR DNA-binding protein-43 homolog)
- Tg (Transglutaminase)
- Vmat (Vesicular monoamine transporter)
- Vps11 (Vacuolar protein sorting 11)
- zfh2 (Zn finger homeodomain 2)
